nicotinate-nucleotide diphosphorylase (carboxylating) activity
Pseudomonas aeruginosa PAO1, Gene Ontology annotations

Catalysis of the reaction: CO2 + diphosphate + nicotinate D-ribonucleotide = 5-phospho-alpha-D-ribose 1-diphosphate + 2 H+ + quinolinate.

Identifier: GO:0004514
Synonyms: nicotinate-nucleotide pyrophosphorylase (carboxylating) activity
Parent terms: is a pentosyltransferase activity
Aspect: molecular function
Evidence codes: IBA biological aspect of ancestor; IEA electronic annotation

Genes annotated directly (1):
- nadC (nicotinate-nucleotide pyrophosphorylase): enables, IEA; IBA
